# chylomicron

Organism: Mus musculus
Source: Gene Ontology annotations
Aspect: cellular component
Evidence codes: IBA biological aspect of ancestor; IEA electronic annotation; ISO sequence orthology

A large lipoprotein particle (diameter 75-1200 nm) composed of a central core of triglycerides and cholesterol surrounded by a protein-phospholipid coating. The proteins include one molecule of apolipoprotein B-48 and may include a variety of apolipoproteins, including APOAs, APOCs and APOE. Chylomicrons are found in blood or lymph and carry lipids from the intestines into other body tissues.

Genes annotated directly (9):
- Apoa1 (apolipoprotein A-I): part of, IBA
- Apoa2 (apolipoprotein A-II): part of, IEA; ISO
- Apoa4 (apolipoprotein A-IV): part of, IBA; ISO; IEA
- Apoa5 (apolipoprotein A-V): part of, IBA; IEA; ISO
- Apob (apolipoprotein B): part of, IEA; ISO
- Apoc2 (apolipoprotein C2): part of, IEA; IBA; ISO
- Apoc3 (apolipoprotein C-III): part of, IBA; ISO
- Apoe (apolipoprotein E): part of, IBA; ISO; IEA
- Apoh (apolipoprotein H): part of, IEA; ISO

Identifier: GO:0042627
Parent terms: is a plasma lipoprotein particle
Child terms with annotated genes: mature chylomicron (1); chylomicron remnant (1)
